Srl
Mus musculus, miEAA, miRTarBase mature

microRNAs (2):
- mmu-miR-297a-5p
- mmu-miR-541-5p
